Organism: Homo sapiens
Source: Gene Ontology annotations
Aspect: biological process
Evidence codes: IMP mutant phenotype

Genes annotated directly (1):
- STX17 (syntaxin 17): involved in, IMP PMID:21545355

GO term: endoplasmic reticulum-Golgi intermediate compartment organization
A process that is carried out at the cellular level which results in the assembly, arrangement of constituent parts, or disassembly of the endoplasmic reticulum (ER)-Golgi intermediate compartment.
Identifier: GO:0097111
Synonyms: endoplasmic reticulum-Golgi intermediate compartment organisation; ER-Golgi intermediate compartment organization; ERGIC organization
Parent terms: is a organelle organization
